metal metabolism disorder
Homo sapiens, Rat Genome Database disease ontology annotations

An inherited metabolic disorder that involves metabolic disturbances in the processing or distribution of dietary minerals.

Identifier: DOID:896
Synonyms: inborn metal metabolism disorder; Metal Metabolism, Inborn Error; Metal Metabolism, Inborn Errors
Parent terms: is a inherited metabolic disorder
Child terms with annotated genes: acrodermatitis enteropathica (1); atransferrinemia (2); primary hypomagnesemia (13); hypermanganesemia with dystonia (2); autosomal dominant hypocalcemia (8); molybdenum cofactor deficiency (4); occipital horn syndrome (1); familial periodic paralysis (9); hypophosphatasia (6); Menkes disease (3); hemochromatosis (22); pseudohypoparathyroidism (6); Wilson disease (45); Hyperzincemia and Hypercalprotectinemia (1); Familial Hypophosphatemia (13)
Evidence codes: IAGP association of genotype and phenotype

Genes annotated directly (1):
- TRPM6 (transient receptor potential cation channel subfamily M member 6): IAGP PMID:12032568

Further genes annotated to more specific terms (123):
HLA-B, KCNJ2, PTHLH, GHSR, ENPP1, PTPN11, ASMT, ATP7A, CHD8, CP, GNAS, KRT7, CLDN16, HGF, SLC25A26, HMOX1, SLC34A1, GNA11, SLC30A10, APOE, MET, CLDN19, STAT1, LOX, PTH1R,
ALPL, FAM20C, SLC11A2, SNCA, CASP3, SLC40A1, FGF23, BHMT, ABCC6, PRNP, BGLAP, IL6, HAMP, LOXL2, KRT19, STAT3, KCNE3, TNF, PIGA, MOCS2, GNB2, DMP1, HP, TF, ALAS2,
BMP6, COL11A2, GNAS-AS1, SMAD2, WDR72, AKR1D1, ALAD, SDHAF2, MOCS3, RRAGD, PHEX, ANKS1B, PPP3CB, UBTF, MYO18A, AHCY, CYP27B1, FAM111A, TFR2, EGF, TGFB1, CXCL8, HFE, COL1A1, SLC39A14,
FTH1, SASH1, ACTA2, SCN2A, IL10, CACNA1S, SLC34A3, CASR, SLC39A4, CLCN1, COMMD1, CLCN5, PKHD1, CNNM2, BMP2, TBCE, AMELX, TIMP1, TRPM7, TARS2, FXYD2, GATM, P2RX7, GH-LCR, PSTPIP1,
LRBA, B2M, GPHN, PPP3CA, SCN4A, SMC1A, MOCS1, YARS2, VDR, CYP11A1, HJV, NDUFB7, ATP7B, ATXN7L3-AS1, SMPD1, A2M, HMGCR, KCNJ18, MKI67, ANXA5, PTH, CAMK2A, STX16
